Organism: Homo sapiens
Source: miEAA, NPInter mature

microRNAs (18):
hsa-miR-1285-3p hsa-miR-138-2-3p hsa-miR-140-3p hsa-miR-143-3p hsa-miR-147a hsa-miR-18a-3p hsa-miR-18b-3p hsa-miR-202-3p hsa-miR-2053 hsa-miR-302b-3p hsa-miR-302d-3p hsa-miR-3122 hsa-miR-3149 hsa-miR-3156-5p hsa-miR-411-3p hsa-miR-512-3p hsa-miR-579-3p hsa-miR-655-3p

microRNA set: FCGR2A
